Relations of Homo sapiens GID8 in curated interaction databases, through Pathway Commons

GID8 interacts with ADAMTS1 (BioGRID) [PMID 33961781]; ADCYAP1 (BioGRID) [PMID 26186194]; AGMAT (BioGRID) [PMID 33961781]; ARHGAP39 (BioGRID) [PMID 32203420]; ARMC8 (IntAct/BioGRID) [PMID 27173435, 29911972, 32296183, 33961781, 34647674, 36621627]; ASH1L (BioGRID) [PMID 33961781]; ATRX (BioGRID) [PMID 24981860]; AXIN1 (IntAct/BioGRID) [PMID 17510365, 28829046]; BMP1 (IntAct/BioGRID) [PMID 28514442, 33961781]; BRD1 (IntAct/BioGRID) [PMID 24981860]; CALM1 (BioGRID) [PMID 27173435]; CALM2 (IntAct/BioGRID) [PMID 27173435]; CALM3 (BioGRID) [PMID 27173435]; CBFA2T3 (BioGRID) [PMID 33961781]; CCDC120 (IntAct/BioGRID) [PMID 28514442]; CEP128 (IntAct/BioGRID) [PMID 26638075]; CHRDL2 (BioGRID) [PMID 33961781]; COQ4 (BioGRID) [PMID 33961781]; CRIPTO (IntAct/BioGRID) [PMID 26186194, 28514442, 33961781]; CST8 (BioGRID) [PMID 33961781]; CTNNB1 (BioGRID) [PMID 28829046]; CTSB (BioGRID) [PMID 34709727]; CUL3 (BioGRID) [PMID 35563538]; DAXX (IntAct/BioGRID) [PMID 24981860]; DDX50 (BioGRID) [PMID 33961781].
GID8 interacts with DUSP26 (BioGRID) [PMID 27432908]; DUSP4 (IntAct/BioGRID) [PMID 31980649]; DVL2 (BioGRID) [PMID 36398662]; EFHC2 (IntAct/BioGRID) [PMID 27173435]; EFTUD2 (BioGRID) [PMID 28515276]; EGLN3 (BioGRID) [PMID 26972000]; ELAVL1 (BioGRID) [PMID 19322201]; EMILIN3 (BioGRID) [PMID 33961781]; EPB41L3 (IntAct/BioGRID) [PMID 24366813]; FYN (BioGRID) [PMID 33961781]; GCG (BioGRID) [PMID 33961781]; GCH1 (IntAct/BioGRID) [PMID 30833792]; GDF15 (BioGRID) [PMID 33961781]; GID4 (BioGRID) [PMID 33961781]; GM2A (IntAct/BioGRID) [PMID 27173435]; GNLY (BioGRID) [PMID 33961781]; GPS2 (IntAct/BioGRID) [PMID 26186194, 28514442]; GSK3B (BioGRID) [PMID 28829046]; H2BC18 (IntAct/BioGRID) [PMID 30021884]; HBP1 (BioGRID) [PMID 29911972, 33961781]; HLA-DPB1 (BioGRID) [PMID 26186194, 33961781]; HNRNPH1 (BioGRID) [PMID 35271311]; HSPD1 (BioGRID) [PMID 22939629]; HTRA2 (IntAct/BioGRID) [PMID 31617661, 33961781]; INSL6 (IntAct/BioGRID) [PMID 28514442, 33961781].
GID8 interacts with IVL (IntAct/BioGRID) [PMID 27173435]; JPH4 (IntAct/BioGRID) [PMID 28514442, 33961781]; KCTD6 (BioGRID) [PMID 33961781]; LCN2 (IntAct/BioGRID) [PMID 27173435]; LECT2 (BioGRID) [PMID 33961781]; LILRB4 (IntAct/BioGRID) [PMID 28514442, 33961781]; LY6H (BioGRID) [PMID 33961781]; MAEA (IntAct/BioGRID) [PMID 17467196, 27173435, 29911972, 33961781]; MEX3B (BioGRID) [PMID 32460013]; MKLN1 (IntAct/BioGRID) [PMID 17467196, 27173435, 33961781]; MMP7 (IntAct/BioGRID) [PMID 26186194, 28514442, 33961781]; MOV10 (BioGRID) [PMID 22658674]; MRM2 (BioGRID) [PMID 33961781]; MRPL18 (BioGRID) [PMID 33961781]; MRPL4 (IntAct/BioGRID) [PMID 26186194, 28514442, 33961781]; MRPS2 (BioGRID) [PMID 33961781]; MRPS24 (BioGRID) [PMID 33961781]; NATD1 (BioGRID) [PMID 33961781]; NDUFS6 (IntAct/BioGRID) [PMID 28514442, 33961781]; NISCH (BioGRID) [PMID 33961781]; NMB (BioGRID) [PMID 33961781]; NME1 (IntAct/BioGRID) [PMID 31980649]; NPM1 (BioGRID) [PMID 23402259]; OPA1 (IntAct/BioGRID) [PMID 27173435, 33961781]; PAFAH1B1 (IntAct/BioGRID) [PMID 27173435].
GID8 interacts with PGRMC1 (BioGRID) [PMID 33961781]; PGRMC2 (IntAct/BioGRID) [PMID 27173435, 33961781]; PIGT (IntAct/BioGRID) [PMID 28514442, 33961781]; PNMA2 (BioGRID) [PMID 33961781]; POTEF (BioGRID) [PMID 33961781]; PREX1 (IntAct/BioGRID) [PMID 32203420]; PRG2 (IntAct/BioGRID) [PMID 26186194, 28514442, 33961781]; PRG3 (IntAct/BioGRID) [PMID 28514442, 33961781]; PRICKLE3 (IntAct/BioGRID) [PMID 28514442, 33961781]; PRKCZ (BioGRID) [PMID 29491746]; PTPN21 (BioGRID) [PMID 28675297]; RAB8A (IntAct/BioGRID) [PMID 27173435]; RACGAP1 (BioGRID) [PMID 32203420]; RANBP10 (IntAct/BioGRID) [PMID 26344197, 27173435, 33961781, 35271311]; RANBP9 (IntAct/BioGRID) [PMID 12559565, 17467196, 22863883, 26344197, 27173435, 33961781 and 5 more]; RARA (BioGRID) [PMID 23402259]; RBMX (BioGRID) [PMID 26186194]; RECQL4 (BioGRID) [PMID 29229926]; REL (BioGRID) [PMID 27609421]; RIGI (BioGRID) [PMID 32513696]; RMND5A (IntAct/BioGRID) [PMID 17467196, 26186194, 27173435, 28514442, 29911972, 32296183 and 1 more]; RMND5B (IntAct/BioGRID) [PMID 27173435, 33961781]; RNPS1 (IntAct/BioGRID) [PMID 17353931]; SFRP2 (BioGRID) [PMID 33961781]; SKI (BioGRID) [PMID 33961781].
GID8 interacts with SLCO1A2 (BioGRID) [PMID 28514442, 33961781]; SLURP1 (BioGRID) [PMID 33961781]; SLX4 (IntAct/BioGRID) [PMID 19596235]; SNRPF (BioGRID) [PMID 35271311]; SOAT1 (BioGRID) [PMID 33961781]; SOX2 (IntAct/BioGRID) [PMID 23667531]; SPINK7 (IntAct/BioGRID) [PMID 28514442]; SPON1 (BioGRID) [PMID 33961781]; SPRR2D (IntAct/BioGRID) [PMID 27173435]; TBL1X (BioGRID) [PMID 22939629]; TCEAL9 (BioGRID) [PMID 33961781]; TIGD5 (IntAct/BioGRID) [PMID 28514442]; TRIM14 (BioGRID) [PMID 29053956]; TRIM67 (BioGRID) [PMID 36215168]; VIRMA (BioGRID) [PMID 29507755]; VWA8 (BioGRID) [PMID 33961781]; WDR26 (IntAct/BioGRID) [PMID 22863883, 27173435, 29911972, 33961781, 34647674]; WNT10A (BioGRID) [PMID 33961781]; YPEL5 (IntAct/BioGRID) [PMID 26496610, 27173435, 33961781]; ZMYND19 (BioGRID) [PMID 33961781].
GID8 is in a complex with ARMC8 (IntAct) [PMID 14681455, 33905682, 35682545]; AXIN1 (CORUM) [PMID 28829046]; CTNNB1 (CORUM) [PMID 28829046]; GID4 (IntAct) [PMID 14681455, 33905682, 35682545]; GSK3B (CORUM) [PMID 28829046]; MAEA (IntAct) [PMID 14681455, 33905682, 35682545]; MKLN1 (IntAct/CORUM) [PMID 12559565, 14681455, 33905682, 35682545]; MPHOSPH8 (CORUM) [PMID 12559565]; RANBP10 (IntAct) [PMID 14681455, 33905682, 35682545]; RANBP9 (IntAct/CORUM) [PMID 12559565, 14681455, 33905682, 35682545]; RMND5A (IntAct) [PMID 14681455, 33905682, 35682545]; RMND5B (IntAct) [PMID 14681455, 33905682, 35682545]; WDR26 (IntAct) [PMID 14681455, 33905682, 35682545]; YPEL5 (IntAct) [PMID 14681455, 33905682, 35682545].